Gene set: PMC2685981__F1
Species: Homo sapiens
Database: Harmonizome dataset PFOCR Pathway Figure Associations 2023
Description: Gene Expression Profiling of Lymphoblasts from Autistic and Nonaffected Sib Pairs: Altered Pathways in Neuronal Development and Steroid Biosynthesis (Pathway Figure Optical Character Recognition, )
Study: PMC2685981
Link: https://pfocr.wikipathways.org/figures/PMC2685981__F1.html
Set type: pathway

Genes (37):
ASPSCR1 ATP2B2 ATRN BCL7A CD36 CD9 COL24A1 CXCR4 FAP GOT2 HSPA1A HSPD1 IFI16 IL13 IL1A IL4 IL4R INS LEP LIFR LITAF LMO4 NFKB1 NFKBIZ PC
PDE4DIP PRKCZ RELA SCARB1 SCN5A SDC4 SP1 SRD5A1 SVIL TLR4 TNF WASF2
